# N-terminal peptidyl-glutamic acid acetylation (GO:0018002)

Organism: Drosophila melanogaster
Source: FlyEnrichr library GO Biological Process GeneRIF Predicted zscore
Set type: genes predicted for the term from their co-expression with genes already linked to it

Genes (9):
BubR1, dup, feo, Marcal1, nito, Nup154, Rox8, Sas-4, Slbp
